# CISD1

Organism: Homo sapiens
Source: Harmonizome dataset Pathway Commons Protein-Protein Interactions
Set type: interacting protein
Association: protein-protein associations from low-throughput or high-throughput protein-protein interaction data
Measurement: association by data aggregation

CDGSH iron sulfur domain 1. This gene encodes a protein with a CDGSH iron-sulfur domain and has been shown to bind a redox-active [2Fe-2S] cluster. The encoded protein has been localized to the outer membrane of mitochondria and is thought to play a role in regulation of oxidation. Genes encoding similar proteins are located on chromosomes 4 and 17, and a pseudogene of this gene is located on chromosome 2. [provided by RefSeq, Feb 2012] (NCBI Entrez Gene Database, 55847)

Genes (12):
MTX1, HNF4A, NRF1, TOMM7, UBC, NR4A2, ATP6V1C1, PRKN, PRKAB1, RNF2, ONECUT1, RPL6

Link: http://www.ncbi.nlm.nih.gov/gene/55847
